Organism: Rattus norvegicus
Source: Gene Ontology annotations
Aspect: biological process
Evidence codes: IEA electronic annotation; ISO sequence orthology; ISS sequence or structural similarity

Genes annotated directly (2):
- Cdhr5 (cadherin-related family member 5): involved in, ISS; IEA; ISO
- Cdhr2 (cadherin-related family member 2): involved in, IEA; ISO

Genes annotated directly: involved in, ISO (4):
- Vil1 (villin 1)
- Ush1c (USH1 protein network component harmonin)
- Pls1 (plastin 1)
- Ezr (ezrin)

GO term: regulation of microvillus length
A process that modulates the length of a microvillus.
Identifier: GO:0032532
Parent terms: is a regulation of microvillus organization; is a regulation of cell projection size
